Organism: Homo sapiens
Source: Enrichr library Rummagene transcription factors
Set type: gene sets mined from supplementary tables of open-access papers
Resource: https://rummagene.com/

Genes (64):
- USP7 (ubiquitin specific peptidase 7)
- TGFBR2 (transforming growth factor beta receptor 2)
- TNFRSF10C (TNF receptor superfamily member 10c)
- WEE2 (WEE2 oocyte meiosis inhibiting kinase)
- TOP2A (DNA topoisomerase II alpha)
- TNFRSF10B (TNF receptor superfamily member 10b)
- WNK4 (WNK lysine deficient protein kinase 4)
- USP9X (ubiquitin specific peptidase 9 X-linked)
- TBK1 (TANK binding kinase 1)
- USP33 (ubiquitin specific peptidase 33)
- TIE1 (tyrosine kinase with immunoglobulin like and EGF like domains 1)
- USP20 (ubiquitin specific peptidase 20)
- WNK2 (WNK lysine deficient protein kinase 2)
- STK11 (serine/threonine kinase 11)
- TNFRSF10D (TNF receptor superfamily member 10d)
- STAT3 (signal transducer and activator of transcription 3)
- TPR (translocated promoter region, nuclear basket protein)
- TAF1 (TATA-box binding protein associated factor 1)
- USP2 (ubiquitin specific peptidase 2)
- YES1 (YES proto-oncogene 1, Src family tyrosine kinase)
- TNFRSF17 (TNF receptor superfamily member 17)
- USP28 (ubiquitin specific peptidase 28)
- TP53 (tumor protein p53)
- STK36 (serine/threonine kinase 36)
- TNK2 (tyrosine kinase non receptor 2)
- TEX14 (testis expressed 14, intercellular bridge forming factor)
- STK32B (serine/threonine kinase 32B)
- TEK (TEK receptor tyrosine kinase)
- VRK2 (VRK serine/threonine kinase 2)
- WEE1 (WEE1 G2 checkpoint kinase)
- SYK (spleen associated tyrosine kinase)
- SUFU (SUFU negative regulator of hedgehog signaling)
- USP8 (ubiquitin specific peptidase 8)
- TRRAP (transformation/transcription domain associated protein)
- TNFRSF1B (TNF receptor superfamily member 1B)
- USP6NL (USP6 N-terminal like)
- TFF1 (trefoil factor 1)
- TAF1L (TATA-box binding protein associated factor 1 like)
- MAP3K19 (mitogen-activated protein kinase kinase kinase 19)
- TTBK2 (tau tubulin kinase 2)
- ULK2 (unc-51 like autophagy activating kinase 2)
- TWF1 (twinfilin actin binding protein 1)
- TACSTD2 (tumor associated calcium signal transducer 2)
- TNFAIP3 (TNF alpha induced protein 3)
- TEC (tec protein tyrosine kinase)
- UCHL1 (ubiquitin C-terminal hydrolase L1)
- VHL (von Hippel-Lindau tumor suppressor)
- WT1 (WT1 transcription factor)
- TRIM33 (tripartite motif containing 33)
- USP1 (ubiquitin specific peptidase 1)
- USP44 (ubiquitin specific peptidase 44)
- TAOK3 (TAO kinase 3)
- STK3 (serine/threonine kinase 3)
- TGFBR1 (transforming growth factor beta receptor 1)
- TLK2 (tousled like kinase 2)
- TTK (TTK protein kinase)
- STK33 (serine/threonine kinase 33)
- TNFRSF10A (TNF receptor superfamily member 10a)
- TTN (titin)
- TSHR (thyroid stimulating hormone receptor)
- ULK1 (unc-51 like autophagy activating kinase 1)
- TNFRSF8 (TNF receptor superfamily member 8)
- USP4 (ubiquitin specific peptidase 4)
- TRIO (trio Rho guanine nucleotide exchange factor)

Gene list: PMC3152520-1479-5876-9-119-S2.XLS-Sheet1-STAT1 STAT1
Study: PMC3152520
